# NEDD8 ligase activity

Organism: Homo sapiens
Source: Gene Ontology annotations
Aspect: molecular function
Evidence codes: IDA direct assay; IEA electronic annotation; IMP mutant phenotype

Catalysis of the transfer of NEDD8 to a substrate protein via the reaction X-NEDD8 + S = X + S-NEDD8, where X is either an E2 or E3 enzyme, the X-NEDD8 linkage is a thioester bond, and the S-NEDD8 linkage is an isopeptide bond between the C-terminal amino acid of NEDD8 and the epsilon-amino group of lysine residues in the substrate.

Genes annotated directly (3):
- MDM2 (MDM2 proto-oncogene): enables, IMP PMID:18560357
- RBX1 (ring-box 1): enables, IDA PMID:19250909; IEA
- RNF7 (ring finger protein 7): enables, IDA PMID:19250909; IDA (has input CUL5; part of protein neddylation) PMID:23300442; IEA

Complexes and other annotated entities (1):
- SCF E3 ubiquitin ligase complex, FBXO11 variant: enables, IDA PMID:17098746

Identifier: GO:0061663
Parent terms: is a NEDD8 transferase activity; is a ubiquitin-like protein ligase activity
